Organism: Xenopus tropicalis
Source: Gene Ontology annotations
Aspect: biological process
Evidence codes: IBA biological aspect of ancestor; ISS sequence or structural similarity

Genes annotated directly (3):
- rap1a (RAP1A, member of RAS oncogene family): involved in, IBA
- fmr1 (fragile X messenger ribonucleoprotein 1): acts upstream of or within, ISS
- rap1b (RAP1B, member of RAS oncogene family): involved in, IBA

GO term: negative regulation of synaptic vesicle exocytosis
Any process that stops, prevents or reduces the frequency, rate or extent of synaptic vesicle exocytosis.
Identifier: GO:2000301
Parent terms: is a negative regulation of regulated secretory pathway; is a regulation of synaptic vesicle exocytosis
Regulates: negatively regulates synaptic vesicle exocytosis
